Gene list: PMC7048131 F3
Species: Homo sapiens
Database: Enrichr library PFOCR Pathways 2023
Study: PMC7048131
Set type: genes read from a pathway figure of a published paper
Resource: https://pfocr.wikipathways.org/

Genes (12):
- MYC (MYC proto-oncogene, bHLH transcription factor)
- SMYD2 (SET and MYND domain containing 2)
- IL6R (interleukin 6 receptor)
- TRIM14 (tripartite motif containing 14)
- EGF (epidermal growth factor)
- STAT3 (signal transducer and activator of transcription 3)
- WWOX (WW domain containing oxidoreductase)
- CCL18 (C-C motif chemokine ligand 18)
- DPF3 (double PHD fingers 3)
- EGFR (epidermal growth factor receptor)
- BAX (BCL2 associated X, apoptosis regulator)
- TFEB (transcription factor EB)
